# innate immune response

Organism: Arabidopsis thaliana
Source: Gene Ontology annotations
Aspect: biological process
Evidence codes: IBA biological aspect of ancestor; IDA direct assay; IEA electronic annotation; IGI genetic interaction; IMP mutant phenotype; TAS traceable author statement

Innate immune responses are defense responses mediated by germline encoded components that directly recognize components of potential pathogens.

Genes annotated directly (49):
- AGO1 (Stabilizer of iron transporter SufD / Polynucleotidyl transferase): acts upstream of or within, IMP PMID:20164210
- ANK (ankyrin): acts upstream of or within, IMP PMID:22740615 | involved in, IBA
- AT1G04300 (TRAF-like superfamily protein): acts upstream of or within, IGI with AT5G43560 PMID:26867179 | involved in, IBA
- AT1G20580 (Small nuclear ribonucleoprotein family protein): acts upstream of or within, IMP PMID:34925413
- AT1G62045 (ankyrin repeat protein): involved in, IMP PMID:37995686
- AT1G79090 (topoisomerase II-associated protein): acts upstream of or within, IMP PMID:25603932
- AT2G24860 (DnaJ/Hsp40 cysteine-rich domain superfamily protein): acts upstream of or within, IGI with EDS1 PMID:33751092; IMP PMID:33751092
- AT2G37220 (RNA-binding (RRM/RBD/RNP motifs) family protein): acts upstream of or within, IDA PMID:17450127
- AT2G43850 (Integrin-linked protein kinase family): acts upstream of or within, IDA PMID:27208244
- AT3G04210 (Disease resistance protein (TIR-NBS class)): involved in, IMP PMID:33982335
- AT4G28460 (uncharacterized protein): involved in, IMP PMID:25188390; IBA
- AT4G37290 (uncharacterized protein): involved in, IMP PMID:25188390; IEA
- AT5G18610 (Protein kinase superfamily protein): acts upstream of or within, IMP PMID:24750441
- AT5G43560 (TRAF-like superfamily protein): acts upstream of or within, IGI with AT1G04300 PMID:26867179 | involved in, IBA
- AT5G47070 (Protein kinase superfamily protein): acts upstream of or within, IMP PMID:29871986 | involved in, IBA
- ATMIN7 (HOPM interactor 7): involved in, IMP PMID:21670267
- CCR1: acts upstream of or within, IDA PMID:17450127 | involved in, IEA
- CERK1 (chitin elicitor receptor kinase 1): acts upstream of or within, IMP PMID:22461667 | involved in, IEA; IBA
- CES101 (lectin protein kinase family protein): acts upstream of or within, IMP PMID:23790083 | involved in, IBA
- CLV3 (CLAVATA3): acts upstream of or within, IDA PMID:21499263
- CP31B (chloroplast RNA-binding protein 31B): acts upstream of or within, IDA PMID:17450127 | involved in, IEA
- EDS5 (MATE efflux family protein): involved in, IMP PMID:11884688; IMP PMID:19694953; IMP PMID:24594657
- GLR3.3 (glutamate receptor 3.3): acts upstream of or within, IMP PMID:23656893
- GRL (transcription activator): involved in, IMP PMID:36797349
- GRP7 (cold, circadian rhythm, and rna binding 2): acts upstream of or within, IDA PMID:17450127; IMP PMID:17450127; IMP PMID:18573194 | involved in, IEA
- GSTU13 (glutathione S-transferase tau 13): acts upstream of or within, IMP PMID:29122987
- HUB1 (histone mono-ubiquitination 1): acts upstream of or within, IGI with BON1 PMID:24664204
- HUB2 (histone mono-ubiquitination 2): acts upstream of or within, IGI with BON1 PMID:24664204
- ILA (ILITYHIA): involved in, IMP PMID:20360018
- LIF2 (RNA-binding (RRM/RBD/RNP motifs) family protein): acts upstream of or within, IMP PMID:24914891
- LRR XI-23 (Leucine-rich receptor-like protein kinase family protein): involved in, IMP PMID:25188390
- LYK3 (protein kinase family protein / peptidoglycan-binding LysM domain-containing protein): acts upstream of or within, IMP PMID:24639336 | involved in, IEA; IBA
- LYK4 (protein kinase family protein / peptidoglycan-binding LysM domain-containing protein): acts upstream of or within, IMP PMID:22744984; IGI with LYK5 PMID:25340959 | involved in, IBA; IEA
- LYK5 (Protein kinase superfamily protein): acts upstream of or within, IMP PMID:25340959 | involved in, IBA; IEA
- MOS7 (nuclear pore complex protein-like protein): acts upstream of or within, IMP PMID:19700630
- PBS1 (Protein kinase superfamily protein): involved in, IMP PMID:20413097; IBA
- PEPR1 (PEP1 receptor 1): acts upstream of or within, TAS PMID:16785433
- PLDGAMMA1 (phospholipase D gamma 1): acts upstream of or within, IDA PMID:32152212
- PROPEP1 (precursor of peptide 1): acts upstream of or within, IDA PMID:16785434 | involved in, IEA
- PSKR1 (phytosulfokin receptor 1): acts upstream of or within, IMP PMID:22353039 | involved in, IBA
- QQS (qua-quine starch): acts upstream of or within, IMP PMID:29878511
- RBP31 (31-kDa RNA binding protein): acts upstream of or within, IDA PMID:17450127 | involved in, IEA
- RLP3 (receptor like protein 3): acts upstream of or within, IMP PMID:23717215
- RPN1A (26S proteasome regulatory subunit S2 1A): involved in, IMP PMID:22577987
- RPN8A (RP non-ATPase subunit 8A): involved in, IMP PMID:22577987
- RPT2a (regulatory particle AAA-ATPase 2A): involved in, IMP PMID:22577987
- SD1-29 (S-domain-1 29): acts upstream of or within, IMP PMID:25729922
- TCH2 (EF hand calcium-binding protein family): acts upstream of or within, IMP PMID:18689446
- TPST (tyrosylprotein sulfotransferase): acts upstream of or within, IMP PMID:22353039

Genes annotated directly: involved in, IBA (7):
- AT5G52330 (TRAF-like superfamily protein)
- AT1G14500 (Ankyrin repeat family protein)
- AT4G17660 (Protein kinase superfamily protein)
- AT1G14480 (Ankyrin repeat family protein)
- AT5G54620 (Ankyrin repeat family protein)
- AT5G15500 (Ankyrin repeat family protein)
- LYK2 (Protein kinase superfamily protein)

Genes annotated directly: involved in, IEA (12):
- AT1G49800 (uncharacterized protein)
- AT2G04740 (ankyrin repeat family protein)
- AT2G23270 (uncharacterized protein)
- AT4G26120 (Ankyrin repeat family protein / BTB/POZ domain-containing protein)
- AT5G09976 (uncharacterized protein)
- NPR1 (regulatory protein (NPR1))
- PEP7 (elicitor peptide 7 precursor)
- PROPEP2 (elicitor peptide 2 precursor)
- PROPEP3 (elicitor peptide 3 precursor)
- PROPEP4 (elicitor peptide 4 precursor)
- PROPEP5 (elicitor peptide 5 precursor)
- PROPEP6 (elicitor peptide 6 precursor)

Further genes annotated to more specific terms (148):
- AGO5 (Argonaute family protein)
- AOC1 (allene oxide cyclase 1)
- AOC2 (allene oxide cyclase 2)
- AOC3 (allene oxide cyclase 3)
- AOC4 (allene oxide cyclase 4)
- AT1G58848 (Disease resistance protein (CC-NBS-LRR class) family)
- AT1G59218 (Disease resistance protein (CC-NBS-LRR class) family)
- AT3G03970 (ARM repeat superfamily protein)
- AT3G26470 (Powdery mildew resistance protein, RPW8 domain-containing protein)
- AT3G44670 (Disease resistance protein (TIR-NBS-LRR class) family)
- AT3G48080 (alpha/beta-Hydrolases superfamily protein)
- AT4G12490 (Bifunctional inhibitor/lipid-transfer protein/seed storage 2S albumin superfamily protein)
- AT4G12500 (Bifunctional inhibitor/lipid-transfer protein/seed storage 2S albumin superfamily protein)
- AT4G12510 (Bifunctional inhibitor/lipid-transfer protein/seed storage 2S albumin superfamily protein)
- AT4G12520 (Bifunctional inhibitor/lipid-transfer protein/seed storage 2S albumin superfamily protein)
- AT4G22460 (Bifunctional inhibitor/lipid-transfer protein/seed storage 2S albumin superfamily protein)
- AT5G10530 (Concanavalin A-like lectin protein kinase family protein)
- AT5G35450 (Disease resistance protein (CC-NBS-LRR class) family)
- AT5G48620 (Disease resistance protein (CC-NBS-LRR class) family)
- AT5G65600 (Concanavalin A-like lectin protein kinase family protein)
- AZI1 (azelaic acid induced 1)
- BAK1 (BRI1-associated receptor kinase)
- BCS1 (cytochrome BC1 synthesi)
- BGLU42 (beta glucosidase 42)
- BIR1 (BAK1-interacting receptor-like kinase 1)
- BOP1 (Ankyrin repeat family protein / BTB/POZ domain-containing protein)
- BOP2 (Ankyrin repeat family protein / BTB/POZ domain-containing protein)
- BZO2H1 (bZIP transcription factor family protein)
- CAD1
- CEP1 (Cysteine proteinases superfamily protein)
- CNGC4 (cyclic nucleotide-gated cation channel 4)
- CPR5 (CPR5 protein)
- CRH1 (Histidine kinase-, DNA gyrase B-, and HSP90-like ATPase family protein)
- CRK10 (cysteine-rich RLK (RECEPTOR-like protein kinase) 10)
- CRK11 (cysteine-rich RLK (RECEPTOR-like protein kinase) 11)
- CRK12 (cysteine-rich RLK (RECEPTOR-like protein kinase) 12)
- CRK13 (cysteine-rich RLK (RECEPTOR-like protein kinase) 13)
- CRK14 (cysteine-rich RECEPTOR-like kinase)
- CRK15 (cysteine-rich RECEPTOR-like kinase)
- CRK16 (cysteine-rich RLK (RECEPTOR-like protein kinase) 16)
- CRK18 (cysteine-rich RLK (RECEPTOR-like protein kinase) 18)
- CRK19 (cysteine-rich RLK (RECEPTOR-like protein kinase) 19)
- CRK20 (cysteine-rich RLK (RECEPTOR-like protein kinase) 20)
- CRK21 (cysteine-rich RLK (RECEPTOR-like protein kinase) 21)
- CRK22 (cysteine-rich RLK (RECEPTOR-like protein kinase) 22)
- CRK23 (cysteine-rich RLK (RECEPTOR-like protein kinase) 23)
- CRK24 (cysteine-rich RLK (RECEPTOR-like protein kinase) 24)
- CRK25 (cysteine-rich RLK (RECEPTOR-like protein kinase) 25)
- CRK28 (cysteine-rich RLK (RECEPTOR-like protein kinase) 28)
- CRK29 (cysteine-rich RLK (RECEPTOR-like protein kinase) 29)
- CRK30 (cysteine-rich RLK (RECEPTOR-like protein kinase) 30)
- CRK31 (cysteine-rich RLK (RECEPTOR-like protein kinase) 31)
- CRK32 (cysteine-rich RLK (RECEPTOR-like protein kinase) 32)
- CRK33 (cysteine-rich RLK (RECEPTOR-like protein kinase) 33)
- CRK34 (cysteine-rich RLK (RECEPTOR-like protein kinase) 34)
- CRK4 (cysteine-rich RLK (RECEPTOR-like protein kinase) 4)
- CRK5 (cysteine-rich RLK (RECEPTOR-like protein kinase) 5)
- CRK6 (cysteine-rich RLK (RECEPTOR-like protein kinase) 6)
- CRK7 (cysteine-rich RLK (RECEPTOR-like protein kinase) 7)
- CRK8 (cysteine-rich RECEPTOR-like kinase)
- CRT1 (compromized recognition of TCV 1)
- CRT3 (calreticulin 3)
- CYP71A12 (cytochrome P450 family 71 polypeptide)
- CYP71A13 (cytochrome P450 family 71 polypeptide)
- CYP71A14 (cytochrome P450, family 71, subfamily A, polypeptide 14)
- CYP71A15 (cytochrome P450, family 71, subfamily A, polypeptide 15)
- CYP71A16 (cytochrome P450, family 71, subfamily A, polypeptide 16)
- CYP71A18 (cytochrome P450, family 71, subfamily A, polypeptide 18)
- CYP71A19 (cytochrome P450, family 71, subfamily A, polypeptide 19)
- CYP71A20 (cytochrome P450, family 71, subfamily A, polypeptide 20)
- CYP79B2 (cytochrome P450, family 79, subfamily B, polypeptide 2)
- CYP79B3 (cytochrome P450, family 79, subfamily B, polypeptide 3)
- CYP81F2 (cytochrome P450, family 81, subfamily F, polypeptide 2)
- CYP83B1 (cytochrome P450, family 83, subfamily B, polypeptide 1)
- DCL1 (dicer-like 1)
- DCL2 (dicer-like 2)
- DCL3 (dicer-like 3)
- DCL4 (dicer-like 4)
- DELTA-OAT (ornithine-delta-aminotransferase)
- DND1 (Cyclic nucleotide-regulated ion channel family protein)
- DRB4 (double-stranded-RNA-binding protein 4)
- EARLI1 (Bifunctional inhibitor/lipid-transfer protein/seed storage 2S albumin superfamily protein)
- EBS1 (EMS-MUTAGENIZED BRI1 SUPPRESSOR 1)
- EDS1 (alpha/beta-Hydrolases superfamily protein)
- EFR (EF-TU receptor)
- EMB1290 (cysteine-rich receptor-like protein kinase 17)
- EMB3142 (nuclear pore complex protein (DUF3414))
- EP3 (homolog of carrot EP3-3 chitinase)
- EPC1 (Nucleotide-diphospho-sugar transferases superfamily protein)
- ERF-1 (ethylene responsive element binding factor 1)
- ERF2 (ethylene responsive element binding factor 2)
- ERF4 (ethylene responsive element binding factor 4)
- ERF8 (ethylene response factor 8)
- FMO1 (flavin-dependent monooxygenase 1)
- GLIP1 (GDSL lipase 1)
- GLR3.6 (glutamate receptor 3.6)
- HEN1 (double-stranded RNA binding protein-related / DsRBD protein-like protein)
- JAR1 (Auxin-responsive GH3 family protein)
- LAZ5 (Disease resistance protein (TIR-NBS-LRR class) family)
- LSD1 (LSD1 zinc finger family protein)
- MKK3 (mitogen-activated protein kinase kinase 3)
- MKK5 (MAP kinase kinase 5)
- MPK6 (MAP kinase 6)
- MYB28 (myb domain protein 28)
- MYB29 (myb domain protein 29)
- MYB30 (myb domain protein 30)
- MYB51 (myb domain protein 51)
- MYB72 (myb domain protein 72)
- NAC089 (NAC domain containing protein 89)
- NDR1 (Late embryogenesis abundant (LEA) hydroxyproline-rich glycoprotein family)
- NIK1 (NSP-interacting kinase 1)
- NLA (SPX (SYG1/Pho81/XPR1) domain-containing protein)
- NPR3 (NPR1-like protein 3)
- NPR4 (NPR1-like protein 4)
- NSL1 (MAC/Perforin domain-containing protein)
- NUDT7 (MutT/nudix family protein)
- OCP3 (overexpressor of cationic peroxidase 3)
- PAD4 (alpha/beta-Hydrolases superfamily protein)
- PBS2 (cysteine and histidine-rich domain-containing protein RAR1)
- PEN2
- PEN3
- PLA2A (phospholipase A 2A)
- RBP-DR1 (RNA-binding protein-defense related 1)
- RDR6 (RNA-dependent RNA polymerase 6)
- RH20 (DEA(D/H)-box RNA helicase family protein)
- RIN13 (RPM1 interacting protein 13)
- RIN4 (RPM1 interacting protein 4)
- RLP23 (receptor like protein 23)
- RLP28 (receptor like protein 28)
- RPM1 (NB-ARC domain-containing disease resistance protein)
- RPP13 (NB-ARC domain-containing disease resistance protein)
- RPP8 (Disease resistance protein (CC-NBS-LRR class) family)
- RPS2
- RPS4 (Disease resistance protein (TIR-NBS-LRR class) family)
- RPS5 (Disease resistance protein (CC-NBS-LRR class) family)
- RRS1 (Disease resistance protein (TIR-NBS-LRR class))
- SAC52 (Ribosomal protein L16p/L10e family protein)
- SAG101 (senescence-associated gene 101)
- SAG12 (senescence-associated gene 12)
- SBT3.3 (Subtilase family protein)
- SDE3 (P-loop containing nucleoside triphosphate hydrolases superfamily protein)
- SERK4 (somatic embryogenesis receptor-like kinase 4)
- SERK5 (somatic embryogenesis receptor-like kinase 5)
- SGS3 (XS domain-containing protein / XS zinc finger domain-containing protein-like protein)
- SHM1 (serine transhydroxymethyltransferase 1)
- TLP1
- WRKY11 (WRKY DNA-binding protein 11)
- WRKY70 (WRKY DNA-binding protein 70)

Identifier: GO:0045087
Synonyms: innate immunity; nonspecific immune response
Parent terms: is a immune response; is a defense response to symbiont
Child terms with annotated genes: RNAi-mediated antiviral immune response (12); plant-type hypersensitive response (86); induced systemic resistance (49); antifungal innate immune response (1); age-related resistance (2); antiviral innate immune response (2)
